GOBP_REGULATION_OF_AMINE_METABOLIC_PROCESS
Homo sapiens, MSigDB 2026.2.Hs, GO biological process

regulation of amine metabolic process

Exact source: GO:0033238

Members (17):
HPRT1, ITGB2, HTR1A, PAOX, PRKN, PARK7, CHRNB2, ATP2B4, NPY, ITGAM, MIR21, DRD4, SNCA, TACR3, VPS35, ABAT, NT5DC2
